Organism: Mus musculus
Source: SMPDB, Enrichment Map gene sets
Note: members projected from human orthologs

Genes (3):
- Flt1 (FMS-like tyrosine kinase 1)
- Kdr (kinase insert domain protein receptor)
- Vegfa (vascular endothelial growth factor A)

Pathway: Bevacizumab Action Pathway
Identifier: SMP0000420
